GO term: regulation of BMP signaling pathway
Species: Mus musculus
Database: Gene Ontology annotations
Description: Any process that modulates the frequency, rate or extent of the activity of any BMP receptor signaling pathway.
Identifier: GO:0030510
Synonyms: regulation of BMP signalling pathway; regulation of bone morphogenetic protein signaling pathway; regulation of bone morphogenetic protein signalling pathway
Parent terms: is a regulation of transmembrane receptor protein serine/threonine kinase signaling pathway; is a regulation of cellular response to growth factor stimulus
Regulates: regulates BMP signaling pathway
Child terms with annotated genes: positive regulation of BMP signaling pathway (41); negative regulation of BMP signaling pathway (63)
Aspect: biological process
Evidence codes: IBA biological aspect of ancestor; IDA direct assay; IEA electronic annotation; IGI genetic interaction; IMP mutant phenotype; ISO sequence orthology

Genes annotated directly (12):
- Bmp4 (bone morphogenetic protein 4): acts upstream of or within, ISO
- Fkbp8 (FK506 binding protein 8): acts upstream of or within, IGI with Gli2 (regulates BMP signaling pathway) PMID:18590716
- Fst (follistatin): involved in, IBA
- Fstl3 (follistatin-like 3): involved in, IBA
- Hoxa13 (homeobox A13): acts upstream of or within, IMP (regulates BMP signaling pathway) PMID:12783783
- Itga3 (integrin alpha 3): involved in, IEA; ISO
- Nog (noggin): acts upstream of or within, IMP PMID:17359964
- Prmt1 (protein arginine N-methyltransferase 1): involved in, ISO
- Rgma (repulsive guidance molecule family member A): acts upstream of or within, IDA (regulates BMP signaling pathway) PMID:17472960; IMP (regulates BMP signaling pathway) PMID:17472960; ISO PMID:17472960
- Sfrp4 (secreted frizzled-related protein 4): involved in, IMP PMID:27355534
- Tfap2b (transcription factor AP-2 beta): involved in, IMP PMID:21829553
- Twsg1 (twisted gastrulation BMP signaling modulator 1): involved in, IBA

Further genes annotated to more specific terms (95):
- Ppp1r8 (protein phosphatase 1, regulatory subunit 8)
- Rbpj (recombination signal binding protein for immunoglobulin kappa J region)
- Gdf3 (growth differentiation factor 3)
- Tmem53 (transmembrane protein 53)
- Sorl1 (sortilin-related receptor, LDLR class A repeats-containing)
- Ski (ski proto-oncogene)
- Tmprss6 (transmembrane serine protease 6)
- Chrdl2 (chordin-like 2)
- Lrp2 (low density lipoprotein receptor-related protein 2)
- Dkk1 (dickkopf WNT signaling pathway inhibitor 1)
- Hipk2 (homeodomain interacting protein kinase 2)
- Tnfaip6 (tumor necrosis factor alpha induced protein 6)
- Sfrp2 (secreted frizzled-related protein 2)
- Vwc2l (von Willebrand factor C domain-containing protein 2-like)
- Ngly1 (N-glycanase 1)
- Tob1 (transducer of ErbB-2.1)
- Ccn1 (cellular communication network factor 1)
- Notch2 (notch 2)
- Wnt1 (WNT family member 1)
- Sost (sclerostin)
- Grem1 (gremlin 1, DAN family BMP antagonist)
- Ube2o (ubiquitin-conjugating enzyme E2O)
- Notch1 (notch 1)
- Skil (SKI-like proto-oncogene)
- Hes5 (hes family bHLH transcription factor 5)
- Ppm1a (protein phosphatase 1A, magnesium dependent, alpha isoform)
- Spart (spartin)
- Vsir (V-set immunoregulatory receptor)
- Kcp (kielin/chordin-like protein)
- Mtmr4 (myotubularin related protein 4)
- Pelo (pelota mRNA surveillance and ribosome rescue factor)
- Chrdl1 (chordin-like 1)
- Trim33 (tripartite motif-containing 33)
- Acvrl1 (activin A receptor, type II-like 1)
- Nbl1 (NBL1, DAN family BMP antagonist)
- Smad2 (SMAD family member 2)
- Abl1 (Abl proto-oncogene 1, non-receptor tyrosine kinase)
- Bmper (BMP-binding endothelial regulator)
- Cav1 (caveolin 1, caveolae protein)
- Cer1 (cerberus 1, DAN family BMP antagonist)
- Hjv (hemojuvelin BMP co-receptor)
- Scube3 (signal peptide, CUB domain, EGF-like 3)
- Skor1 (SKI family transcriptional corepressor 1)
- Skor2 (SKI family transcriptional corepressor 2)
- Chrd (chordin)
- Nanog (Nanog homeobox)
- Bambi (BMP and activin membrane-bound inhibitor)
- Gata4 (GATA binding protein 4)
- Rbpms2 (RNA binding protein with multiple splicing 2)
- Cdh5 (cadherin 5)
- Vwc2 (von Willebrand factor C domain containing 2)
- Pparg (peroxisome proliferator activated receptor gamma)
- Smad6 (SMAD family member 6)
- Fbn1 (fibrillin 1)
- Smurf2 (SMAD specific E3 ubiquitin protein ligase 2)
- Neo1 (neogenin)
- Crim1 (cysteine rich transmembrane BMP regulator 1)
- Dand5 (DAN domain family member 5, BMP antagonist)
- Numa1 (nuclear mitotic apparatus protein 1)
- Elapor2 (endosome-lysosome associated apoptosis and autophagy regulator family member 2)
- Ctdspl2 (CTD small phosphatase like 2)
- Tbx20 (T-box 20)
- Kdr (kinase insert domain protein receptor)
- Mir675 (microRNA 675)
- Gpc3 (glypican 3)
- Ark2c (arkadia (RNF111) C-terminal like ring finger ubiquitin ligase 2C)
- Gpr155 (G protein-coupled receptor 155)
- Hes1 (hes family bHLH transcription factor 1)
- Sox11 (SRY (sex determining region Y)-box 11)
- Zfp423 (zinc finger protein 423)
- Grem2 (gremlin 2, DAN family BMP antagonist)
- Tgfbr3 (transforming growth factor, beta receptor III)
- Gata6 (GATA binding protein 6)
- Erfe (erythroferrone)
- Htra3 (HtrA serine peptidase 3)
- Smad7 (SMAD family member 7)
- Sfrp1 (secreted frizzled-related protein 1)
- Sostdc1 (sclerostin domain containing 1)
- Fbxl15 (F-box and leucine-rich repeat protein 15)
- Gdf5 (growth differentiation factor 5)
- Tcf7l2 (transcription factor 7 like 2, T cell specific, HMG box)
- Htra1 (HtrA serine peptidase 1)
- Eng (endoglin)
- Dlx1 (distal-less homeobox 1)
- Msx1 (msh homeobox 1)
- Smurf1 (SMAD specific E3 ubiquitin protein ligase 1)
- Ilk (integrin linked kinase)
- Lemd3 (LEM domain containing 3)
- Crb2 (crumbs family member 2)
- Fzd1 (frizzled class receptor 1)
- Foxd1 (forkhead box D1)
- Gdf2 (growth differentiation factor 2)
- Wnt5a (WNT family member 5A)
- Msx2 (msh homeobox 2)
- Sulf1 (sulfatase 1)
